# cerebral folate receptor alpha deficiency

Organism: Homo sapiens
Source: DISEASES (Jensen lab), knowledge channel; confidence from 1 to 5

A vitamin metabolic disorder that has material basis in mutations in the folate receptor 1 (FOLR1) gene coding for folate receptor alpha (FRalpha), is located in the brain and is characterized by progressive movement disturbance, psychomotor decline, and epilepsy.

Genes annotated directly (1):
- FOLR1 (folate receptor alpha): confidence 5, MedlinePlus

Identifier: DOID:0050719
Synonyms: cerebral folate deficiency; CEREBRAL FOLATE TRANSPORT DEFICIENCY; FOLR1-RELATED CONDITION; NCFTD; neurodegeneration due to cerebral folate transport deficiency
Parent terms: is a vitamin metabolic disorder; is a autosomal recessive disease; is a neuroaxonal dystrophy
